Compounds and their targets, DGIdb
Organism: Homo sapiens
Each line gives the genes, then the name.

IMPDH1 (TTD) -> Mycophenolic acid/nucleotide derivative 3
IMPDH1 (TTD) -> Mycophenolic acid/nucleotide derivative 4
IMPDH1 (TTD) -> Mycophenolic acid/nucleotide derivative 7
IMPDH1 (TTD) -> PMID28074661-Compound-US20100022547C83
IMPDH1 (TTD) -> PMID28074661-Compound-US20100022547C86
IMPDH1 (TTD) -> PMID28074661-Compound-WO2009018344C79
IMPDH1 (TTD) -> VX-944
IMPDH1 (TTD) -> Carbamide derivative 11
IMPDH1 (TTD) -> Carbamide derivative 4
IMPDH1 (TTD) -> Carbamide derivative 5
IMPDH1 (TTD) -> Carbamide derivative 9
IMPDH1 (TTD) -> Mycophenolic acid/nucleotide derivative 1
IMPDH1 (TTD) -> Mycophenolic acid/nucleotide derivative 10
IMPDH1 (TTD) -> Mycophenolic acid/nucleotide derivative 2
IMPDH1 (TTD) -> Mycophenolic acid/nucleotide derivative 5
IMPDH1 (TTD) -> PMID28074661-Compound-US20100022547C87
IMPDH1 (TTD) -> PMID28074661-Compound-US20100022547C88
IMPDH1 (TTD) -> PMID28074661-Compound-US20120264760C80
IMPDH1 (TTD) -> PMID28074661-Compound-US20120264760C86
IMPDH1 (TTD) -> PMID28074661-Compound-US20120264760C87
IMPDH1 (TTD) -> PMID28074661-Compound-US20120264760C88
IMPDH1 (TTD) -> Urea and carbamate bioisostere derivative 11
IMPDH1 (TTD) -> Urea and carbamate bioisostere derivative 16
IMPDH1 (TTD) -> Urea and carbamate bioisostere derivative 18
IMPDH1 (TTD) -> Urea and carbamate bioisostere derivative 4
IMPDH1 (TTD) -> Urea and carbamate bioisostere derivative 5
IMPDH1 (TTD) -> Urea and carbamate bioisostere derivative 9
IMPDH1 (TTD) -> TIAZOFURIN
IMPDH1 (TTD) -> VX-148
IMPDH1 (TTD) -> TARIBAVIRIN HYDROCHLORIDE
IMPDH1 (TTD) -> Carbamide derivative 10
IMPDH1 (TTD) -> Carbamide derivative 8
IMPDH1 (TTD) -> Mycophenolic acid/nucleotide derivative 12
IMPDH1 (TTD) -> Mycophenolic acid/nucleotide derivative 9
IMPDH1 (TTD) -> PMID28074661-Compound-US20100022547C80
IMPDH1 (TTD) -> PMID28074661-Compound-US20100022547C81
IMPDH1 (TTD) -> PMID28074661-Compound-US20100022547C82
IMPDH1 (TTD) -> PMID28074661-Compound-US20120264760C82
IMPDH1 (TTD) -> PMID28074661-Compound-US20120264760C83
IMPDH1 (TTD) -> PMID28074661-Compound-US20128202889C90
